Zfp932
Mus musculus, miEAA, miRTarBase mature

microRNAs (3):
- mmu-miR-292a-5p
- mmu-miR-290a-5p
- mmu-miR-542-3p
